Organism: Homo sapiens
Source: miEAA, GO Annotations indirect mature

microRNAs (69):
hsa-miR-100-5p, hsa-miR-122-5p, hsa-miR-4785, hsa-miR-4524a-3p, hsa-miR-4755-3p, hsa-miR-3174, hsa-miR-1281, hsa-miR-1273h-5p, hsa-let-7b-3p, hsa-miR-6883-5p, hsa-let-7a-3p, hsa-miR-99a-5p, hsa-miR-98-3p, hsa-miR-4524b-3p, hsa-miR-1-3p, hsa-miR-3187-3p, hsa-miR-3689b-3p, hsa-miR-411-5p, hsa-miR-7851-3p, hsa-miR-3689c, hsa-miR-6875-3p, hsa-miR-484, hsa-miR-6499-3p, hsa-miR-3689a-3p, hsa-miR-7106-5p,
hsa-miR-128-3p, hsa-miR-6826-3p, hsa-miR-4716-5p, hsa-let-7f-1-3p, hsa-miR-548s, hsa-miR-1185-2-3p, hsa-miR-377-5p, hsa-miR-3155a, hsa-miR-3160-5p, hsa-miR-10a-5p, hsa-miR-4701-5p, hsa-let-7f-2-3p, hsa-miR-4435, hsa-let-7g-3p, hsa-miR-6832-5p, hsa-miR-6780a-5p, hsa-miR-658, hsa-miR-6785-5p, hsa-miR-4781-3p, hsa-miR-588, hsa-miR-25-5p, hsa-miR-30b-3p, hsa-miR-6086, hsa-miR-455-3p, hsa-miR-197-3p,
hsa-miR-3192-5p, hsa-miR-3155b, hsa-miR-6516-5p, hsa-miR-6823-5p, hsa-miR-5580-3p, hsa-miR-490-3p, hsa-miR-6799-5p, hsa-miR-6779-5p, hsa-miR-6795-3p, hsa-miR-4728-5p, hsa-miR-4789-5p, hsa-miR-1185-1-3p, hsa-miR-106b-5p, hsa-miR-3171, hsa-miR-4714-3p, hsa-miR-149-3p, hsa-miR-335-5p, hsa-let-7i-3p, hsa-miR-4778-3p

microRNA set: regulation of striated muscle contraction (GO:0006942)
